GSX2 (GS homeobox 2)
Homo sapiens, ChEA3 tissue library, heart

Content: genes co-expressed with the factor in samples of this tissue

Co-expressed genes (300):
CFC1B, ARID3C, CNTNAP4, CHRNA3, ADAMTS12, RP11-100G15.7, NKX2-8, ABCB11, MAGEB3, GAD1, MSANTD3-TMEFF1, CYP26C1, BTN1A1, DMBX1, MOK, HNRNPA1, SPOCK3, LIX1, HAPLN1, COL9A2, CFC1, ATOH1, TMEM185A, PASK, CABS1,
SALL1, KRT8P8, CRYGN, LRP1B, PSD2, RP11-771F20.1, PTPN13, HNRNPA1P11, LRRC63, SYNDIG1L, HNRNPA1P20, ERVV-2, GGT2P, HHIPL2, LYPD6B, RP11-1035H13.3, RP11-359E7.3, HSFX1, CDCA7, NEO1, PRTG, ENPP7P11, KRT17P2, KRTAP21-1, NRXN3,
CHRNB4, FBN3, BCRP7, PLCH1, FGF10, MRPL50P2, RAB19, PROKR1, CCKBR, HMGN2P17, INSRR, KRT8P31, FBLN7, INAVA, EPHB2, LRRC4, RPL7P50, CTSV, CCDC183, GREB1L, IHH, CTD-2561J22.2, CCDC177, RIPPLY1, TMEM169,
RANP1, E2F3, DNA2, DPP3P1, LIN28A, CTPS1, DEPDC1B, GSTM3P1, NXF2B, PDGFRA, SLC18A2, NPY, PAQR8, SCML2, TM6SF2, HOXB1, ERHP1, CLCN5, RAD21L1, RP11-746P2.3, PABPC1L, KRT8P22, BMPER, KRT18P65, GTF2IP4,
KRT8P45, KRT18P26, CHD1L, HHEX, SALL4, RUBCNL, ART5, RIPPLY3, NETO1, APELA, GGTLC3, SLC37A3, EML4, HNRNPUP1, COL4A6, KRT18P16, TFAMP1, CAPN13, AMBN, CBS, ENC1, TAC3, HMGA1P8, WNT5A, RPL7AP31,
SPINK4, HAS2, MYCL, FOXF2, FGF8, RP11-110J1.2, MINAR1, ABCA4, PAX1, CELSR3, UGT3A2, RPS4XP22, HNRNPA1P65, AC005017.2, HMGN2P3, RP11-244E17.1, LAMA1, ZNF334, ELAPOR2, FOXA1, FAR2P3, AL022397.1, EPOP, NINL, CHEK1,
TMSB15A, RP11-570P14.1, APCDD1L, GGTLC5P, GOLGA6B, DSCC1, NHS, IGLON5, KRT18P28, ZNF215, RP11-641D5.1, ZBTB9, FANCI, SELENOV, NLGN2, FANCD2, GALNT7, CNTNAP2, P3H2, NELL2, KEL, SRC, CCDC77, ZNF286A, OVOL2,
NUP205, TP53I11, SERTM2, ADAM28, EMBP1, TTLL6, PLSCR5, PLK4, PTPRZ1, SMARCD1, RFWD3, FZD7, E2F5, ZNF214, FBXO5, CDC7, CASK, AGBL2, HAUS1, CD24, LGR4, KRT17P1, PAPSS1, NLN, DBF4,
HELLS, PALS2, TENM4, CCDC138, PLPPR5, AC009302.2, TUBB, VAX1, WDHD1, SEMA3E, RP11-1012A1.7, TEKT2, TCP11X2, PPAT, CBX1, NCAPD2P1, TIMELESS, MEX3C, RUMY3, CRACD, MEIS1, RUMY2, SINHCAF, NXT2, MREG,
RELN, RPSAP12, KRT18P8, RPL7AP8, KRT8P35, JAKMIP2, HNRNPA1P46, IGSF21, KIT, FOXO3B, RP11-478C6.5, ADAMTS3, KIF5C, RPL4, ST8SIA3, TSACC, RP11-231C18.3, CNN2, SV2A, AC005307.3, TACR3, FAM86GP, SACK1H, CPSF3, MACROH2A2,
ALX1, CCDC34, MSH6, PRB3, ADGRV1, LYPD6, EEF1G, DLG5, SLC35F2, TMEM31, RP11-599J14.2, PRRX2, SYT14, CBLN2, RP4-740C4.5, DGKK, B4GALT4, ELOVL6, RPL12P38, SNRPFP1, PRKD1, EIF4E1B, RCN2, SEPTIN3, RP11-137J7.3,
CFAP65, BRINP1, NPM1, ZIK1, BORA, ESPL1, ZNF732, NIPSNAP1, ACTB, KIF12, TRIM71, RAD54L, NUP50, CDH24, TET1P1, ORC1, TRIM46, DLGAP5, RP11-520B13.8, CELF3, AUNIP, PSKH2, VIM, CGN, LGR5
